Gene list: rbl2
Organism: Homo sapiens
Source: Harmonizome dataset GeneRIF Biological Term Annotations
Set type: biological term
Association: gene-biological term associations from literature-supported statements describing functions of genes
Measurement: association by literature curation
retinoblastoma-like 2.  (NCBI Entrez Gene Database, 5934)

Genes (7):
RBL2, RUVBL2, MIR106A, PRMT5, RB1, DNMT1, FTO
